G protein-coupled peptide receptor activity
Bos taurus, Gene Ontology annotations

Combining with a peptide and transmitting the signal across the membrane by activating an associated G-protein; promotes the exchange of GDP for GTP on the alpha subunit of a heterotrimeric G-protein complex.

Identifier: GO:0008528
Synonyms: G protein coupled peptide receptor activity; G-protein coupled peptide receptor activity; peptide receptor activity, G protein coupled; peptide receptor activity, G-protein coupled
Parent terms: is a peptide receptor activity; is a G protein-coupled receptor activity
Child terms with annotated genes: angiotensin receptor activity (3); urotensin II receptor activity (2); nociceptin receptor activity (1); proteinase-activated receptor activity (4); bradykinin receptor activity (1); cholecystokinin receptor activity (2); endothelin receptor activity (2); glucagon receptor activity (3); melanocortin receptor activity (6); oxytocin receptor activity (1); vasopressin receptor activity (6); neuropeptide receptor activity (42); gastrin receptor activity (1); orexin receptor activity (2); G protein-coupled enkephalin receptor activity (1); dynorphin receptor activity (1); glucagon-like peptide 1 receptor activity (1); calcitonin family receptor activity (4)
Aspect: molecular function
Evidence codes: IBA biological aspect of ancestor; IEA electronic annotation; ISS sequence or structural similarity

Genes annotated directly (2):
- GPR171 (G protein-coupled receptor 171): enables, ISS
- MLNR (motilin receptor): enables, IBA; IEA

Genes annotated directly: enables, IBA (11):
FSHR ADCYAP1R1 GPR37L1 PTH2R VIPR1 LTB4R TSHR LHCGR PTH1R VIPR2 RXFP2

Genes annotated directly: enables, IEA (6):
- KISS1R (KISS1 receptor)
- S1PR2 (sphingosine-1-phosphate receptor 2)
- GRPR (gastrin releasing peptide receptor)
- BRS3 (bombesin receptor subtype 3)
- GLP1R (glucagon like peptide 1 receptor)
- NMBR (neuromedin B receptor)

Further genes annotated to more specific terms (68):
- AGTR1 (angiotensin II receptor type 1)
- AGTR2 (angiotensin II receptor type 2)
- AVPR1A (arginine vasopressin receptor 1A)
- AVPR1B (arginine vasopressin receptor 1B)
- AVPR2 (arginine vasopressin receptor 2)
- BDKRB2 (bradykinin receptor B2)
- CALCR (calcitonin receptor)
- CALCRL (calcitonin receptor like receptor)
- CCKAR (cholecystokinin A receptor)
- CCKBR (cholecystokinin B receptor)
- EDNRA (endothelin receptor type A)
- EDNRB (endothelin receptor type B)
- F2R (coagulation factor II thrombin receptor)
- F2RL1 (F2R like trypsin receptor 1)
- F2RL2 (coagulation factor II thrombin receptor like 2)
- F2RL3 (F2R like thrombin or trypsin receptor 3)
- GAL (galanin and GMAP prepropeptide)
- GALR1 (galanin receptor 1)
- GALR2 (galanin receptor 2)
- GALR3 (galanin receptor 3)
- GCGR (glucagon receptor)
- GLP2R (glucagon like peptide 2 receptor)
- GPR139 (G protein-coupled receptor 139)
- GPR143 (G protein-coupled receptor 143)
- GPR83 (G protein-coupled receptor 83)
- GPR84 (G protein-coupled receptor 84)
- HCRTR1 (hypocretin receptor 1)
- HCRTR2 (hypocretin receptor 2)
- INPP5K (inositol polyphosphate-5-phosphatase K)
- MAS1 (MAS1 proto-oncogene, G protein-coupled receptor)
- MC1R (melanocortin 1 receptor)
- MC2R (melanocortin 2 receptor)
- MC3R (melanocortin 3 receptor)
- MC4R (melanocortin 4 receptor)
- MC5R (melanocortin 5 receptor)
- MCHR2 (melanin concentrating hormone receptor 2)
- NMUR1 (neuromedin U receptor 1)
- NMUR2 (neuromedin U receptor 2)
- NPBWR1 (neuropeptides B and W receptor 1)
- NPBWR2 (neuropeptides B and W receptor 2)
- NPFFR1 (neuropeptide FF receptor 1)
- NPFFR2 (neuropeptide FF receptor 2)
- NPSR1 (neuropeptide S receptor 1)
- NPY1R (neuropeptide Y receptor Y1)
- NPY2R (neuropeptide Y receptor Y2)
- NPY4R (neuropeptide Y receptor Y4)
- NPY5R (neuropeptide Y receptor Y5)
- NTSR1 (neurotensin receptor 1)
- NTSR2 (neurotensin receptor 2)
- OPRD1 (opioid receptor delta 1)
- OPRK1 (opioid receptor kappa 1)
- OPRL1 (opioid related nociceptin receptor 1)
- OPRM1 (opioid receptor mu 1)
- OXTR (oxytocin receptor)
- PRLHR (prolactin releasing hormone receptor)
- PROKR1 (prokineticin receptor 1)
- PROKR2 (prokineticin receptor 2)
- QRFPR (pyroglutamylated RFamide peptide receptor)
- RAMP2 (receptor activity modifying protein 2)
- RAMP3 (receptor activity modifying protein 3)
- SSTR1 (somatostatin receptor 1)
- SSTR2 (somatostatin receptor 2)
- SSTR3 (somatostatin receptor 3)
- SSTR5 (somatostatin receptor 5)
- TACR1 (tachykinin receptor 1)
- TACR2 (tachykinin receptor 2)
- TACR3 (tachykinin receptor 3)
- UTS2R (urotensin 2 receptor)
